GO term: histone acetyltransferase binding
Species: Drosophila melanogaster
Database: Gene Ontology annotations
Description: Binding to an histone acetyltransferase.
Identifier: GO:0035035
Synonyms: histone acetylase binding
Parent terms: is a enzyme binding
Aspect: molecular function
Evidence codes: IBA biological aspect of ancestor; IPI physical interaction

Genes annotated directly (5):
- Su(H) (Suppressor of Hairless): enables, IPI with htk PMID:31142544
- ash1 (absent, small, or homeotic discs 1): enables, IPI with nej PMID:11094082
- nsl1 (non-specific lethal 1): enables, IPI with mof PMID:20620954; IBA
- N (Notch): enables, IPI with htk PMID:31142544
- Mgtor (Megator): enables, IPI with mof PMID:34133927
